Organism: Drosophila melanogaster
Source: GTRD 18.06
Method: at least one ChIP-seq meta-cluster of the factor in the promoter, -1000 to +100 bp from the transcription start site

Bound genes (551):
Gs2, CG13954, rhea, Marcal1, CG13204, GILT2, Cln7, lncRNA:CR42794, CG32270, SLC22A, CycE, Wdr37, Tollo, asRNA:CR44367, Scgdelta, mi, asRNA:CR45132, Jon25Bi, CG10859, Xrcc2, CG4586, AANATL7, lncRNA:CR31044, bru2, Elba2,
Kdm5, Nepl19, cpo, Nedd4, Setd3, Dscam1, CG3744, Vha100-2, CG5567, Reph, yps, CG1529, CG11357, lncRNA:CR43126, mTerf5, Ugt37D1, Pex1, RpS10b, CHMP2B, subdued, lncRNA:CR43287, CR43158, asRNA:CR11538, CG4619, chb,
HisT, pum, Trissin, dap, CG13921, beat-Ia, rpr, MYPT-75D, Cnep1r2, asRNA:CR45341, Atg2, kay, CG9568, CG9117, nemy, CG42268, CIA30, Reps, Cad96Cb, mbl, lncRNA:CR45278, CG32115, CG1907, FBgn0263131, Oseg2,
Clp, sif, Vha36-3, Gprk2, CG43078, nej, Tcs5, Rpt3R, prage, Nle, asRNA:CR45126, CG17544, CG5611, Tsf2, CG5292, FBgn0264816, lncRNA:CR45662, Rchy1, Gyc76C, OtopLa, CG11334, mlt, lncRNA:CR44933, FBgn0014002, dnc,
Bmcp, CG42613, lncRNA:CR44522, CG7029, Rhau, CG32767, CG1951, CG15186, CG4297, CG6415, FBgn0086031, CG16956, FBgn0037726, MED14, Oseg1, out, asRNA:CR45620, Obp99b, Ugt35A1, CG5541, IFT43, Lectin-galC1, CG8320, Nup154, Moe,
Ets96B, Cad99C, eIF2Bbeta, CG14965, Hsc70-3, Nulp1, CG11597, CG45065, amon, mir-4962, skd, Girdin, CG14118, msi, Mal-A5, Src64B, CG32243, lncRNA:CR42657, fkh, CG9784, Taf2, bves, ed, sp3, CG6106,
eEF1gamma, CG5805, Sk2, Ugalt, CG6785, l(2)gd1, tai, Arc42, Hr4, wls, Hexo2, CG1142, org-1, Reg-5, MEP-1, RluA-1, dve, insv, jp, Fas2, mtm, CG10194, HDAC6, CG7544, CG11034,
Cpr, FBgn0004364, Hsp83, Pgi, NTPase, Acat1, dah, Nepl12, pk, Tsp42El, CG13018, CG9406, CG18094, CG31368, Cyt-c1L, Gnptab, Pmm2, B52, lncRNA:CR34335, Hr51, Proc-R, CG42394, Magi, Ten-a, Mgstl,
CG2930, LanB1, Sh3beta, CG12402, Non3, CG6356, RpL23, lncRNA:CR44868, aralar1, tud, CG32369, Ldh, CalpB, mRpL3, CG32269, CG3792, RpL10Ab, CG11403, CG10321, CG6178, bgcn, l(1)G0320, CG11200, tRNA:Trp-CCA-2-6, bol,
CG31431, Tango9, CG5946, Exo70, Mcad, CG8089, CG7601, Kal1, asRNA:CR44375, Mtl, MED15, bbx, Itpr, Tsp, CG9815, sgg, CG17896, Cdc14, CG4199, lncRNA:CR44651, Ca-Ma2d, MICAL-like, FBgn0036999, CG11964, elB,
lncRNA:flam, GABA-B-R2, scaRNA:MeU5-C46, Tsp5D, bbg, CG5104, muc, Toll-7, Doc2, CG3009, Ac13E, Atxn7, E(z), CG31174, CG4984, Hnf4, lncRNA:CR45552, CG17186, Ank2, asRNA:CR43933, CG12075, CG43102, CngB, CG13085, mTerf3,
RapGAP1, Brf, bin3, CG11333, Oseg6, DEF8, Ent2, PICK1, FBgn0264751, Gycbeta100B, CG17778, CG1785, CG34445, Tsp42Ee, CG7110, CG42637, PEK, RpL9, Dys, tmod, RpS28b, asRNA:CR45268, CG4829, CG34355, lilli,
CG11737, asRNA:CR44512, eIF4E6, cold, CG30411, PCB, CG4991, pll, lncRNA:CR45609, RhoGAP16F, Herp, yin, CG11267, CG7987, CG31454, CG13560, Thor, spdi, Hrb87F, asRNA:CR44990, AnxB11, gce, rdgA, Reck, CG16700,
for, Echs1, Gapdh2, jeb, asRNA:CR43257, Syb, Nadk1a, mir-2501, CG33169, jdp, lncRNA:CR45267, CG5335, Ca-alpha1T, NaPi-III, lncRNA:CR44867, aos, CG42784, Nup153, wit, asRNA:CR46005, lncRNA:CR31840, Nepl20, pnt, mars, bun,
ph-p, Eh, sdk, Syx4, Exo84, CG34056, Usp12-46, Syn2, lncRNA:CR45650, CG1236, PIG-G, asRNA:CR44429, Hmgs, Diedel, RpL39, CG12093, trn, ckn, Mob2, rdgC, Rap2l, sds22, TMEM216, CngA, tzn,
lncRNA:CR33987, twz, CG7889, aru, MFS18, Pdss2, stum, Timp, Stt3A, mri, CG11655, esn, CG13016, Fbw5, CG6638, CG34446, Dh31-R, CAH3, Rack1, tup, CG33170, Alg12, Adck1, Glo1, TfIIA-L,
ome, CG1227, Alp12, CAP, Hr78, Lgr4, Sf3b1, asRNA:CR44866, CG7694, snoRNA:Psi18S-920, Mad, gprs, Adck5, r2d2, CG9147, lncRNA:CR44619, Elovl7, Edg84A, Sik3, Arglu1, Ipk2, CG2258, LpR2, Rad60, CG43850,
Ptpmeg2, t-cup, CG34417, Dhpr, asRNA:CR45397, cert, Rac1, Rdh1, MFS10, lncRNA:CR44733, asRNA:CR44982, EloA, Apoltp, CG30022, Cys, CG2004, PNPase, Gmd, Eip75B, CG7458, AsnS, elav, Ufd1, CG17834, lncRNA:CR43716,
Pde1c, Larp4B, D2hgdh, CG1635, Gp150, tio, Vps2, Zasp52, Trmt6, CG31643, Hsdl2, Sodh2, tRNA:Tyr-GTA-1-9, Graf, mew, CG6800, ph-d, CG11044, Tsp42Ed, spri, up, CG11151, Regnase-1, CG13501, AMPdeam,
mts, Pde6, Cyp6d2, M1BP, CG9522, CG17075, asRNA:CR45143, fray, Tom, Pax, RhoGAP18B, lncRNA:CR44587, CG2100, lncRNA:CR45809, Jheh1, Samuel, Ntl, PAPLA1, Dtwd2, Pvr, mir-4968, trh, Tbc1d22, Gmap, Tob,
RyR, hang, Spn, CG3698, CG1602, CBP, pigs, CG13531, nebu, CG7044, Pez, Pdxk, fz, Rep, CG8202, lncRNA:CR44810, FBgn0051713, CG9114, hbn, CG7330, CG8066, Ac78C, asRNA:CR43469, Xrp1, fz3,
Adsl, CG34348, p38a, CG14511, Jhbp4, dpr2, SCaMC, PGAP2, shd, Kap3, CG13631, Shrm, CadN, CG18549, tRNA:Gly-GCC-1-13, CG45064, lncRNA:CR44145, Pex11ab, asRNA:CR42547, CG9286, jing, TRAM, CG14100, wek, Lip4,
CG6962

Factor: Kah (Kahuli)
